CCDC141
Homo sapiens, miEAA, miRTarBase mature

microRNAs (19):
hsa-miR-335-5p, hsa-miR-3925-3p, hsa-miR-4303, hsa-miR-4682, hsa-miR-4793-3p, hsa-miR-4799-5p, hsa-miR-495-3p, hsa-miR-508-5p, hsa-miR-5688, hsa-miR-5692a, hsa-miR-622, hsa-miR-6505-3p, hsa-miR-6776-5p, hsa-miR-6861-5p, hsa-miR-6869-5p, hsa-miR-7-1-3p, hsa-miR-7-2-3p, hsa-miR-7703, hsa-miR-8083
